Gene set: KCNJ6
Species: Homo sapiens
Database: Harmonizome dataset Pathway Commons Protein-Protein Interactions
Description: potassium channel, inwardly rectifying subfamily J, member 6. This gene encodes a member of the G protein-coupled inwardly-rectifying potassium channel family of inward rectifier potassium channels. This type of potassium channel allows a greater flow of potassium into the cell than out of it. These proteins modulate many physiological processes, including heart rate in cardiac cells and circuit activity in neuronal cells, through G-protein coupled receptor stimulation. Mutations in this gene are associated with Keppen-Lubinsky Syndrome, a rare condition characterized by severe developmental delay, facial dysmorphism, and intellectual disability. [provided by RefSeq, Apr 2015] (NCBI Entrez Gene Database, 3763)
Link: http://www.ncbi.nlm.nih.gov/gene/3763
Set type: interacting protein
Association: protein-protein associations from low-throughput or high-throughput protein-protein interaction data
Measurement: association by data aggregation

Genes (25):
- ADRB2 (adrenoceptor beta 2)
- BIRC5 (baculoviral IAP repeat containing 5)
- DLG1 (discs large MAGUK scaffold protein 1)
- DRD2 (dopamine receptor D2)
- GABBR1 (gamma-aminobutyric acid type B receptor subunit 1)
- GNAI1 (G protein subunit alpha i1)
- GNAI2 (G protein subunit alpha i2)
- GNAO1 (G protein subunit alpha o1)
- GNAT1 (G protein subunit alpha transducin 1)
- GNAT2 (G protein subunit alpha transducin 2)
- GNB1 (G protein subunit beta 1)
- GNB2 (G protein subunit beta 2)
- GNG10 (G protein subunit gamma 10)
- GNG12 (G protein subunit gamma 12)
- GNG2 (G protein subunit gamma 2)
- GNG3 (G protein subunit gamma 3)
- GNG4 (G protein subunit gamma 4)
- GNG5 (G protein subunit gamma 5)
- GNG7 (G protein subunit gamma 7)
- GNG8 (G protein subunit gamma 8)
- GNGT1 (G protein subunit gamma transducin 1)
- GNGT2 (G protein subunit gamma transducin 2)
- KCNJ3 (potassium inwardly rectifying channel subfamily J member 3)
- KCNJ5 (potassium inwardly rectifying channel subfamily J member 5)
- KCNJ9 (potassium inwardly rectifying channel subfamily J member 9)
